# DNA metabolic process

Organism: Macaca mulatta
Source: Gene Ontology annotations
Aspect: biological process
Further genes annotated only to more specific terms: 539
Evidence codes: IEA electronic annotation

Any cellular metabolic process involving deoxyribonucleic acid. This is one of the two main types of nucleic acid, consisting of a long, unbranched macromolecule formed from one, or more commonly, two, strands of linked deoxyribonucleotides.

Genes annotated directly: involved in, IEA (27):
ACTR5, DNASE2, DNASE2B, DNTT, EXOSC3, EXOSC6, F6W2A6, HMGB1, HUS1, INO80, MCM3, MCM4, MCM6, MCM7, MCM8, MYO18A, POLA2, POLE2, POLI, RAD51, RNF168, SLC25A16, SPO11, TEP1, TOP2A,
TOP2B, WRN

Identifier: GO:0006259
Synonyms: cellular DNA metabolism; DNA metabolism
Parent terms: is a nucleic acid metabolic process
Child terms with annotated genes: telomere maintenance (75); DNA double-strand break processing (17); DNA strand displacement (1); formation of extrachromosomal circular DNA (5); DNA replication (185); DNA topological change (8); DNA replication initiation (23); DNA repair (362); base-excision repair, AP site formation (4); base-excision repair, gap-filling (3); nucleotide-excision repair, DNA gap filling (5); DNA damage tolerance (27); DNA modification (12); DNA catabolic process (22); DNA recombination (198); DNA integration (28); DNA strand elongation (19); mitochondrial DNA metabolic process (13); DNA replication, Okazaki fragment processing (2); meiotic DNA double-strand break formation (7); DNA strand invasion (3); DNA protection (3); maintenance of DNA repeat elements (4); DNA-templated DNA replication maintenance of fidelity (54); resolution of DNA recombination intermediates (8); DNA biosynthetic process (89); G-quadruplex DNA formation (1); DNA strand resection involved in replication fork processing (6); chromosomal 5-methylcytosine DNA demethylation pathway (3)
